microRNA: rno-miR-30a-3p
Species: Rattus norvegicus
Database: miRDB v6.0
Method: targets predicted by MirTarget, scored from 50 to 100; a score above 80 is most likely real

Predicted targets, score 80 to 90 (86):
Abcg2, Ankrd44, Atxn3, B4galt6, Bccip, Camsap1, Capn6, Ccr1, Cdk14, Cdk17, Cdkn1b, Cep162, Clec7a, Cpsf2, Csnk1g3, Cyth3, Dazl, Dhx9, Dph3, Eaf1, Elk3, Ell3, Epgn, Ermn, Fat1,
Fchsd2, Fdx1, Glra2, Gria4, Hcls1, Hs3st5, Irs1, Kcnb1, Kifap3, Luc7l3, Macir, Map1b, Marcks, Mbtps2, Mcm8, Meox2, Nabp1, Nap1l2, Nemp1, Nup153, Otud6b, Peg12, Piwil4, Plscr1, Pno1,
Ppat, Ppp1r1c, Prdm11, Qtrt2, Radx, Relt, Rgs7, Rock2, Ror1, Runx1t1, Runx2, Selp, Serpine1, Six4, Slc12a6, Slc24a2, Slc7a11, Smim11, Stk17b, Stox2, Thoc2, Tiam1, Tmem132b, Tmem41b, Tmem47,
Tnfaip1, Tram1l1, Ttpal, Ube2f, Usp24, Vgll2, Vom2r32, Ypel5, Zc3h11d, Zdhhc21, Zfp612

Predicted targets, score 90 to 100 (39):
Acyp2 Ankrd13c Aqp4 Arf6 Arid4a C2h4orf46 Cav1 Ccdc184 Ccdc80 Ccng1 Cdc73 Cebpz Crebbp Donson Elapor2 Emc4 Fam151b Gcnt2 Golm2 Hace1 Hira Kpnb1 Lrrtm2 Magt1 Mak16
Mmp12 Naa15 Prkaa1 Ralb Rarb Rep15 Sirt3 Slc25a33 Tnrc6b Tob1 Traf6 Tshr Tspan13 Usp1

Transcript models since retired from RefSeq, score 80 or more (1):
- NM_022857
